Set: PMC3672751-bcr3403-S9.XLS-up In 2 datasets-Unnamed 14
Species: Homo sapiens
Database: Enrichr library Rummagene signatures
Study: PMC3672751
Set type: gene sets mined from supplementary tables of open-access papers
Resource: https://rummagene.com/

Labelled up (17):
GART, MCM3, CENPF, STMN1, TFRC, HSPA14, TPX2, TMSB10, SINHCAF, TRIP13, CDC25C, PSMD11, LIN9, KIF23, ASPM, CENPE, KIF11
